Organism: Mus musculus
Source: DIANA-TarBase v9

Targets supported by HITS-CLIP (22):
- Actn4 (actinin alpha 4)
- Armcx4 (armadillo repeat containing, X-linked 4)
- Ckap4 (cytoskeleton-associated protein 4)
- Cmtm6 (CKLF-like MARVEL transmembrane domain containing 6)
- Eif4g2 (eukaryotic translation initiation factor 4, gamma 2)
- Ggnbp2 (gametogenetin binding protein 2)
- Gltp (glycolipid transfer protein)
- Kdm2a (lysine (K)-specific demethylase 2A)
- Ncoa3 (nuclear receptor coactivator 3)
- Npepps (aminopeptidase puromycin sensitive)
- Pcnt (pericentrin (kendrin))
- Pdxk (pyridoxal (pyridoxine, vitamin B6) kinase)
- Ptbp1 (polypyrimidine tract binding protein 1)
- Pvr (poliovirus receptor)
- Rap1b (RAS related protein 1b)
- Rps6ka1 (ribosomal protein S6 kinase A1)
- Slc25a25 (solute carrier family 25 (mitochondrial carrier, phosphate carrier), member 25)
- Slc2a3 (solute carrier family 2 (facilitated glucose transporter), member 3)
- Slc35f6 (solute carrier family 35, member F6)
- Tfrc (transferrin receptor)
- Tspan14 (tetraspanin 14)
- Zfp280d (zinc finger protein 280D)

microRNA: mmu-miR-6410
